multicellular organism aging (GO:0010259)
Homo sapiens, miEAA, GO Annotations indirect mature

microRNAs (49):
- hsa-miR-1252-5p
- hsa-miR-128-3p
- hsa-miR-1295b-3p
- hsa-miR-144-3p
- hsa-miR-216a-3p
- hsa-miR-216b-5p
- hsa-miR-224-5p
- hsa-miR-3125
- hsa-miR-3173-3p
- hsa-miR-3185
- hsa-miR-329-3p
- hsa-miR-329-5p
- hsa-miR-3617-3p
- hsa-miR-362-3p
- hsa-miR-3622a-5p
- hsa-miR-3664-5p
- hsa-miR-3681-3p
- hsa-miR-3916
- hsa-miR-3928-3p
- hsa-miR-4310
- hsa-miR-4311
- hsa-miR-4423-3p
- hsa-miR-4464
- hsa-miR-4476
- hsa-miR-4533
- hsa-miR-4709-3p
- hsa-miR-4717-3p
- hsa-miR-4748
- hsa-miR-5003-3p
- hsa-miR-500b-3p
- hsa-miR-5089-5p
- hsa-miR-513c-5p
- hsa-miR-514b-5p
- hsa-miR-5197-3p
- hsa-miR-5582-5p
- hsa-miR-592
- hsa-miR-597-5p
- hsa-miR-6077
- hsa-miR-619-5p
- hsa-miR-6506-5p
- hsa-miR-6859-5p
- hsa-miR-6876-5p
- hsa-miR-6891-5p
- hsa-miR-6894-5p
- hsa-miR-7154-3p
- hsa-miR-7157-5p
- hsa-miR-765
- hsa-miR-766-5p
- hsa-miR-7847-3p
